BL2462 (DDX5)
Homo sapiens, Harmonizome dataset NURSA Protein Complexes

Set type: protein complex
Association: protein-protein complex associations by identification of protein in complex recovered using IP-MS
Measurement: protein complex by immuno-precipitation followed by mass spectrometry

Genes (362):
ACIN1, ACTB, ACTC1, ACTL6A, ALYREF, ANKRD53, ANXA1, ARHGEF2, ARID2, ATAD5, B3GLCT, BAZ1A, BAZ1B, BCAS2, BRIX1, BYSL, CCNK, CD2BP2, CDC5L, CDK12, CDK7, CFAP20, CKAP5, CNOT1, CPSF1,
CSTA, DCD, DDX17, DDX21, DDX23, DDX24, DDX39A, DDX3X, DDX46, DDX49, DDX5, DDX50, DDX52, DDX54, DDX55, DHX15, DHX37, DHX8, DHX9, DIDO1, DKC1, DNAJC9, DNTTIP1, DSG1, DSP,
DYNC1H1, EBNA1BP2, EEF1A1, EEF1A2, EEF1G, EFTUD2, EIF2S1, EIF4A2, EIF4A3, EIF6, ELAVL1, ELOA, EPRS1, EXOSC1, EXOSC10, EXOSC4, EXOSC6, EXOSC7, EXOSC8, EXOSC9, FAM120A, FBL, FEN1, FHAD1, FLG2,
FNBP4, GAPDH, GCN1, GLYR1, GNL3, GPALPP1, GTF2H4, GTF3C1, GTF3C2, GTF3C3, GTF3C5, GTPBP4, H1-1, H1-10, H1-3, H2AC8, H4C16, HLTF, HNRNPA0, HNRNPA1, HNRNPA2B1, HNRNPA3, HNRNPAB, HNRNPC, HNRNPD,
HNRNPF, HNRNPH2, HNRNPH3, HNRNPK, HNRNPM, HNRNPR, HNRNPU, HNRNPUL1, HNRNPUL2, HP1BP3, HRNR, HSPA1B, HSPA1L, HSPA5, HSPA6, HSPA8, HSPA9, HSPB1, ILF2, ILF3, IPO11, IQGAP1, KBTBD8, KHDRBS1, LARP1,
LARP1B, LDHA, LSG1, LUC7L, LUC7L2, LUC7L3, LYAR, MAGED2, MATR3, MDC1, MKI67, MOV10, MSH6, MTREX, MYBBP1A, MYH9, NACA, NAT10, NCBP1, NDRG1, NIFK, NKRF, NOL6, NOLC1, NONO,
NOP16, NOP2, NOP56, NPM1, NR2F6, NUCLEOLIN, NUDC, NUDT21, NUMA1, NUP153, PABPC1, PABPC4, PAK1IP1, PARP1, PAXBP1, PBRM1, PCBP1, PCBP2, PDCD11, PDCD7, PLRG1, PNN, PNO1, POLDIP3, POP1,
PPP1CC, PRDX1, PRKDC, PRP4K, PRPF19, PRPF40A, PRPF6, PRPF8, PRRC2A, PRRC2C, PTBP1, PUF60, PURB, PWP2, RACGAP1, RANBP2, RBBP7, RBM14, RBM15, RBM17, RBM25, RBM26, RBM28, RBM39, RBM4B,
RBMX, RBMXL1, REXO4, RFC1, RFC2, RFC3, RFC4, RFC5, RIF1, RPA2, RPL10, RPL10A, RPL11, RPL12, RPL13, RPL13A, RPL14, RPL15, RPL17P39, RPL18, RPL18A, RPL19, RPL21, RPL22, RPL23,
RPL23A, RPL24, RPL26, RPL26L1, RPL27, RPL27A, RPL29, RPL3, RPL30, RPL31, RPL35, RPL36, RPL3L, RPL4, RPL5, RPL6, RPL7, RPL7A, RPL8, RPL9, RPLP0, RPLP1, RPLP2, RPS11, RPS13,
RPS14, RPS15A, RPS16, RPS18, RPS19, RPS2, RPS23, RPS24, RPS25, RPS26, RPS27A, RPS28, RPS3, RPS3A, RPS4X, RPS4Y1, RPS5, RPS6, RPS6KB2, RPS7, RPS8, RPS9, RPSA, RRP1, RRP12,
RRP7A, RSL1D1, RUVBL1, RUVBL2, RXRA, S100A9, SAFB, SART1, SCAF11, SCAF4, SEC16A, SEPTIN9, SF3A1, SF3B1, SF3B3, SFPQ, SFSWAP, SLTM, SMARCA1, SMARCA4, SMARCA5, SMARCB1, SMARCC2, SMARCE1, SMU1,
SNIP1, SNRNP200, SNRPA, SNRPA1, SNRPN, SPOUT1, SRP14, SRPK1, SRPK2, SRRM1, SRRM2, SRRT, SRSF1, SRSF3, SRSF6, SRSF7, SUB1, SYNCRIP, TANC2, TARDBP, TBL3, TCOF1, TFAP2A, TFIP11, TIA1,
TOP1, TOP2A, TOP2B, TOPBP1, TRA2A, TRIM21, TRIM28, TRIP12, TRRAP, TSR1, TUBA1B, TUBA3E, TUBA4A, TUBB, TUBB4B, U2AF1, U2AF2, USP9X, UTP18, VIM, WDR36, WDR5, WDR82, WTAP, XRN2,
XXYLT1, YBX1, YWHAE, YWHAG, ZC3H13, ZC3H18, ZC3HAV1, ZCRB1, ZEB2, ZFC3H1, ZFR, ZNF326
